# KDM4A (part 3 of 4)

Organism: Homo sapiens
Source: Harmonizome dataset ENCODE Transcription Factor Targets
Set type: transcription factor
Association: target gene-transcription factor associations by binding of transcription factor near transcription start site of gene
Measurement: transcription factor DNA-binding by ChIP-seq

lysine (K)-specific demethylase 4A. This gene is a member of the Jumonji domain 2 (JMJD2) family and encodes a protein containing a JmjN domain, a JmjC domain, a JD2H domain, two TUDOR domains, and two PHD-type zinc fingers. This nuclear protein functions as a trimethylation-specific demethylase, converting specific trimethylated histone residues to the dimethylated form, and as a transcriptional repressor. [provided by RefSeq, Apr 2009] (NCBI Entrez Gene Database, 9682)

Genes, continued:
IL4I1, IL4R, IL6R, IL6ST, IL7, ILDR1, ILDR2, ILF2, ILF3, ILK, ILKAP, ILRUN, IMMP1L, IMMP2L, IMMT, IMP3, IMP4, IMPA1, IMPA2, IMPACT, IMPDH1, IMPDH2, INA, INAFM1, INAVA,
INCA1, INCENP, INF2, ING1, ING2, ING3, ING4, ING5, INHA, INHBA, INHBB, INHBC, INHBE, INIP, INKA1, INKA2, INO80, INO80B, INO80B-WBP1, INO80C, INO80D, INO80E, INPP1, INPP4A, INPP4B,
INPP5A, INPP5B, INPP5E, INPP5F, INPP5J, INPP5K, INPPL1, INSIG1, INSIG2, INSM1, INSM2, INSR, INSRR, INSYN1, INSYN2A, INSYN2B, INTS1, INTS10, INTS11, INTS12, INTS13, INTS15, INTS2, INTS3, INTS4,
INTS4P1, INTS5, INTS6, INTS6L, INTS7, INTS8, INTS9, INTU, INVS, IP6K1, IP6K2, IP6K3, IPMK, IPO11, IPO13, IPO4, IPO7, IPO8, IPO9, IPPK, IQCB1, IQCC, IQCE, IQCH, IQCK,
IQGAP1, IQGAP2, IQGAP3, IQSEC1, IQSEC2, IQSEC3, IQUB, IRAG1-AS1, IRAK1, IRAK1BP1, IRAK2, IRAK3, IRAK4, IREB2, IRF1, IRF2, IRF2BP1, IRF2BP2, IRF2BPL, IRF3, IRF4, IRF5, IRF6, IRF7, IRF8,
IRF9, IRGQ, IRS1, IRS2, IRS4, IRX1, IRX2-DT, IRX3, IRX4, IRX6, ISCA1, ISCA2, ISCU, ISG15, ISG20, ISG20L2, ISL1, ISLR2, ISM1, ISM2, ISOC1, ISOC2, IST1, ISY1, ISY1-RAB43,
ISYNA1, ITCH, ITFG1, ITFG2, ITGA1, ITGA11, ITGA2, ITGA3, ITGA4, ITGA5, ITGA6, ITGA8, ITGA9, ITGAV, ITGB1, ITGB1BP1, ITGB2, ITGB3, ITGB3BP, ITGB4, ITGB5, ITGB8, ITIH5, ITLN2, ITM2A,
ITM2B, ITM2C, ITPA, ITPK1, ITPKA, ITPKB, ITPKC, ITPR1, ITPR2, ITPR3, ITPRIP, ITPRIPL1, ITPRIPL2, ITSN1, ITSN2, IVD, IVNS1ABP, IWS1, IZUMO1, IZUMO2, IZUMO4, JADE1, JADE2, JADE3, JAG1,
JAG2, JAGN1, JAK1, JAK2, JAK3, JAKMIP1, JAKMIP2, JAM2, JAM3, JARID2, JAZF1, JAZF1-AS1, JCAD, JDP2, JHY, JKAMP, JMJD1C, JMJD4, JMJD6, JMJD7, JMJD7-PLA2G4B, JMJD8, JMY, JOSD1, JOSD2,
JPH1, JPH2, JPH3, JPH4, JPT1, JPT2, JPX, JRK, JRKL, JTB, JUN, JUNB, JUND, JUP, KANK1, KANK2, KANK3, KANK4, KANSL1L, KANSL2, KANSL3, KARS1, KAT2A, KAT2B, KAT5,
KAT6A, KAT6B, KAT7, KAT8, KATNA1, KATNAL1, KATNAL2, KATNB1, KATNBL1, KATNIP, KAZALD1, KAZN, KBTBD11, KBTBD13, KBTBD2, KBTBD3, KBTBD4, KBTBD6, KBTBD7, KBTBD8, KCMF1, KCNA1, KCNA3, KCNA4, KCNA5,
KCNA6, KCNA7, KCNAB2, KCNAB3, KCNB1, KCNB2, KCNC1, KCNC2, KCNC3, KCNC4, KCND1, KCND2, KCND3, KCNE3, KCNE5, KCNF1, KCNG1, KCNG3, KCNH1, KCNH2, KCNH3, KCNH4, KCNH6, KCNH7, KCNH8,
KCNIP2, KCNIP4, KCNJ10, KCNJ11, KCNJ12, KCNJ2, KCNJ3, KCNJ4, KCNJ5, KCNJ5-AS1, KCNJ6, KCNJ8, KCNK1, KCNK10, KCNK12, KCNK13, KCNK15, KCNK17, KCNK3, KCNK4, KCNK5, KCNK6, KCNK9, KCNMA1, KCNMB2,
KCNMB4, KCNN1, KCNN2, KCNN3, KCNQ1, KCNQ1DN, KCNQ1OT1, KCNQ2, KCNQ3, KCNQ4, KCNQ5, KCNS1, KCNS2, KCNS3, KCNT1, KCNT2, KCNV1, KCP, KCTD10, KCTD11, KCTD12, KCTD13, KCTD14, KCTD15, KCTD16,
KCTD17, KCTD18, KCTD19, KCTD2, KCTD20, KCTD21, KCTD3, KCTD5, KCTD6, KCTD7, KCTD8, KCTD9, KDELR1, KDELR2, KDELR3, KDF1, KDM1A, KDM1B, KDM2A, KDM2B, KDM3A, KDM3B, KDM4A, KDM4B, KDM4C,
KDM4D, KDM5A, KDM5B, KDM5C, KDM5D, KDM6A, KDM7A, KDM8, KDR, KDSR, KEAP1, KGD4, KHDC1, KHDC4, KHDRBS1, KHDRBS2, KHDRBS3, KHK, KHNYN, KHSRP, KIAA0040, KIAA0232, KIAA0319, KIAA0319L, KIAA0513,
KIAA0586, KIAA0753, KIAA0825, KIAA0930, KIAA1143, KIAA1191, KIAA1210, KIAA1217, KIAA1328, KIAA1549, KIAA1586, KIAA1614, KIAA1671, KIAA1755, KIAA1958, KIAA2013, KICS2, KIDINS220, KIF11, KIF12, KIF13A, KIF13B, KIF14, KIF15, KIF16B,
KIF17, KIF18A, KIF18B, KIF19, KIF1A, KIF1B, KIF1C, KIF20A, KIF20B, KIF21A, KIF21B, KIF22, KIF23, KIF24, KIF26A, KIF26B, KIF27, KIF2A, KIF2C, KIF3A, KIF3B, KIF3C, KIF4A, KIF5A, KIF5B,
KIF5C, KIF6, KIF7, KIF9, KIFAP3, KIFBP, KIFC2, KIFC3, KIN, KIRREL1, KIRREL2, KIRREL3, KIRREL3-AS3, KISS1R, KIT, KITLG, KIZ, KL, KLC1, KLC2, KLC3, KLC4, KLF1, KLF10, KLF11,
KLF12, KLF13, KLF14, KLF15, KLF16, KLF2, KLF3, KLF4, KLF5, KLF6, KLF7, KLF8, KLF9, KLHDC1, KLHDC10, KLHDC2, KLHDC3, KLHDC4, KLHDC8B, KLHDC9, KLHL1, KLHL10, KLHL11, KLHL12, KLHL13,
KLHL14, KLHL15, KLHL17, KLHL18, KLHL2, KLHL20, KLHL21, KLHL22, KLHL23, KLHL24, KLHL25, KLHL26, KLHL27, KLHL28, KLHL29, KLHL3, KLHL30, KLHL31, KLHL32, KLHL33, KLHL35, KLHL36, KLHL42, KLHL5, KLHL7,
KLHL8, KLHL9, KLK10, KLK13, KLK4, KLK7, KLK8, KLLN, KLRG2, KMT2A, KMT2C, KMT2D, KMT2E, KNDC1, KNL1, KNOP1, KNSTRN, KNTC1, KPNA1, KPNA2, KPNA3, KPNA4, KPNA5, KPNA6, KPNB1,
KPTN, KRABD3, KRABD4, KRAS, KRCC1, KREMEN1, KREMEN2, KRI1, KRIT1, KRR1, KRT18, KRT18P55, KRT19, KRT222, KRT7, KRT72, KRT8, KRTAP10-7, KRTAP5-2, KRTCAP2, KRTCAP3, KSR2, KTI12, KTN1, KTN1-AS1,
KXD1, KY, KYAT1, KYAT3, L1TD1, L2HGDH, L3HYPDH, L3MBTL1, L3MBTL2, L3MBTL3, L3MBTL4, LACC1, LACTB, LACTB2, LAD1, LAG3, LAGE3, LAMA1, LAMA2, LAMA3, LAMA4, LAMA5, LAMB1, LAMB2, LAMB3,
LAMC1, LAMC2, LAMC3, LAMP1, LAMP2, LAMP3, LAMP5, LAMTOR1, LAMTOR2, LAMTOR3, LAMTOR4, LAMTOR5, LANCL1, LANCL2, LANCL3, LAP3, LAPTM4A, LAPTM4B, LARGE1, LARGE2, LARP1, LARP1B, LARP4, LARP6, LARP7,
LARS1, LARS2, LAS1L, LASP1, LATS1, LATS2, LAYN, LBH, LBR, LBX1, LBX2, LCA5, LCA5L, LCLAT1, LCMT1, LCMT2, LCN10, LCN15, LCN2, LCOR, LCORL, LCTL, LDAH, LDB1, LDHA,
LDHB, LDHC, LDHD, LDLR, LDLRAD3, LDLRAD4, LDLRAP1, LDOC1, LEF1, LEFTY1, LEFTY2, LEKR1, LEMD3, LENG1, LENG8, LENG9, LEO1, LEPR, LEPROT, LEPROTL1, LETM1, LETM2, LETMD1, LGALS1, LGALS12,
LGALS3, LGALS7B, LGALS8-AS1, LGALSL, LGI2, LGI3, LGI4, LGMN, LGR4, LGR5, LGR6, LHB, LHCGR, LHFPL1, LHFPL2, LHFPL3, LHFPL4, LHFPL5, LHFPL6, LHPP, LHX1, LHX2, LHX3, LHX4, LHX5,
LHX6, LHX9, LIAS, LIAT1, LIF, LIG1, LIG3, LIG4, LIMA1, LIMCH1, LIMD1, LIMD2, LIMK1, LIMK2, LIMS1, LIN28A, LIN37, LIN52, LIN54, LIN7A, LIN7B, LIN7C, LIN9, LINC00092, LINC00111,
LINC00115, LINC00173, LINC00235, LINC00240, LINC00265, LINC00273, LINC00310, LINC00319, LINC00324, LINC00336, LINC00339, LINC00467, LINC00471, LINC00472, LINC00473, LINC00475, LINC00482, LINC00485, LINC00526, LINC00574, LINC00612, LINC00652, LINC00851, LINC00862, LINC01011,
LINC01465, LINC01547, LINC01550, LINC01551, LINC01565, LINC01600, LINC01621, LINC01816, LINC02249, LINC02381, LINC02716, LINC02872, LINC02875, LINC02897, LINC02908, LINC02913, LINC03033, LINC03042, LINGO1, LINGO3, LINS1, LIPA, LIPG, LIPT1, LIPT2,
LITAF, LIX1L, LKAAEAR1, LLGL1, LLGL2, LLPH, LMAN1, LMAN2, LMAN2L, LMBR1, LMBR1L, LMBRD1, LMBRD2, LMCD1, LMF1, LMF2, LMLN, LMNA, LMNB1, LMNB2, LMNTD2, LMO1, LMO4, LMOD1, LMTK1,
LMTK2, LMTK3, LMX1A, LMX1B, LNP1, LNPEP, LNPK, LNX1, LNX2, LOC100126784, LOC100128076, LOC100128164, LOC100128239, LOC100128398, LOC100128531, LOC100129361, LOC100129518, LOC100129620, LOC100129917, LOC100130093, LOC100130238, LOC100130451, LOC100130691, LOC100130950, LOC100130987,
LOC100130992, LOC100131289, LOC100131347, LOC100131496, LOC100131564, LOC100131655, LOC100131691, LOC100132111, LOC100132356, LOC100132891, LOC100133091, LOC100133315, LOC100134368, LOC100190940, LOC100192426, LOC100268168, LOC100270746, LOC100270804, LOC100272217, LOC100287015, LOC100287042, LOC100287944, LOC100288069, LOC100288181, LOC100288748,
LOC100288842, LOC100288846, LOC100288911, LOC100288974, LOC100289230, LOC100289361, LOC100289495, LOC100289511, LOC100289561, LOC100294362, LOC100335030, LOC100379224, LOC100499484, LOC100499489, LOC100505549, LOC100505622, LOC100505666, LOC100505715, LOC100506023, LOC100506083, LOC100506178, LOC100506207, LOC100506368, LOC100506469, LOC100506713,
LOC100506746, LOC100506804, LOC100506844, LOC100506990, LOC100507053, LOC100507194, LOC100507217, LOC100507250, LOC100507373, LOC100507462, LOC100507501, LOC100507557, LOC100507564, LOC100507634, LOC100630918, LOC100630923, LOC113230, LOC143666, LOC145783, LOC145845, LOC146513, LOC148413, LOC148709, LOC150776, LOC151174,
LOC153684, LOC155060, LOC158435, LOC200726, LOC202181, LOC220729, LOC256880, LOC257396, LOC283194, LOC283332, LOC283335, LOC283683, LOC283731, LOC283856, LOC283922, LOC284023, LOC284080, LOC284395, LOC284648, LOC284798, LOC284837, LOC285074, LOC285484, LOC285626, LOC285740,
LOC286059, LOC286189, LOC286190, LOC339529, LOC339874, LOC344967, LOC374443, LOC375196, LOC389033, LOC389247, LOC389332, LOC389705, LOC389765, LOC392232, LOC399815, LOC400548, LOC400927, LOC400940, LOC401052, LOC401463, LOC407835, LOC439994, LOC440028, LOC440434, LOC440461,
LOC440600, LOC440700, LOC441242, LOC442497, LOC554206, LOC554223, LOC63930, LOC642361, LOC642846, LOC642852, LOC643201, LOC643339, LOC643387, LOC643542, LOC643770, LOC643923, LOC644145, LOC644189, LOC644554, LOC644656, LOC644961, LOC645166, LOC645513, LOC646626, LOC646762,
LOC646862, LOC646903, LOC646999, LOC647323, LOC648987, LOC652276, LOC727710, LOC728024, LOC728323, LOC728392, LOC728613, LOC728730, LOC728739, LOC728743, LOC728752, LOC729506, LOC729609, LOC729911, LOC729970, LOC730101, LOC730102, LOC81691, LOC93622, LOH12CR2, LONP1,
LONP2, LONRF1, LONRF2, LONRF3, LORICRIN, LOX, LOXHD1, LOXL1, LOXL2, LOXL3, LOXL4, LPAR1, LPAR2, LPAR3, LPAR5, LPCAT1, LPCAT2, LPCAT3, LPCAT4, LPGAT1, LPIN1, LPIN2, LPIN3, LPL, LPP,
LPP-AS2, LPXN, LRAT, LRATD1, LRATD2, LRBA, LRCH1, LRCH2, LRCH3, LRCH4, LRFN2, LRFN3, LRFN4, LRFN5, LRGUK, LRIF1, LRIG1, LRIG2, LRIG3, LRP1, LRP10, LRP11, LRP12, LRP1B, LRP2,
LRP3, LRP4, LRP5, LRP6, LRP8, LRPAP1, LRPPRC, LRR1, LRRC1, LRRC10B, LRRC14, LRRC14B, LRRC15, LRRC2, LRRC20, LRRC23, LRRC24, LRRC25, LRRC26, LRRC27, LRRC28, LRRC3, LRRC32, LRRC34, LRRC36,
LRRC37A3, LRRC38, LRRC3B, LRRC4, LRRC40, LRRC41, LRRC42, LRRC45, LRRC46, LRRC47, LRRC49, LRRC4B, LRRC4C, LRRC52, LRRC55, LRRC56, LRRC57, LRRC58, LRRC59, LRRC61, LRRC71, LRRC73, LRRC75A, LRRC75B, LRRC8A,
LRRC8B, LRRC8C, LRRC8C-DT, LRRC8D, LRRC8E, LRRCC1, LRRFIP1, LRRFIP2, LRRIQ1, LRRIQ3, LRRK1, LRRK2, LRRN1, LRRN2, LRRN4, LRRTM1, LRRTM4, LRSAM1, LRTM2, LRTOMT, LRWD1, LSAMP, LSG1, LSM1, LSM10,
LSM11, LSM12, LSM14A, LSM14B, LSM3, LSM4, LSM5, LSM6, LSM7, LSR, LSS, LTA4H, LTAP1, LTBP1, LTBP2, LTBP3, LTBR, LTF, LTK, LTN1, LTO1, LTV1, LUC7L, LUC7L2, LUC7L3,
LURAP1, LURAP1L, LUZP1, LUZP2, LUZP6, LVRN, LXN, LY6E, LY6E-DT, LY6H, LY6K, LY6S-AS1, LY75, LY75-CD302, LYAR, LYL1, LYN, LYNX1, LYPD1, LYPD3, LYPD6, LYPD6B, LYPLA1, LYPLA2, LYPLAL1,
LYRM1, LYRM2, LYRM4, LYRM7, LYRM9, LYSMD1, LYSMD2, LYSMD3, LYSMD4, LYST, LZIC, LZTFL1, LZTR1, LZTS2, LZTS3, M1AP, M6PR, MAB21L1, MAB21L2, MACC1, MACF1, MACIR, MACROD1, MACROD2, MACROH2A1,
MACROH2A2, MAD1L1, MAD2L1, MAD2L1BP, MAD2L2, MADCAM1, MADD, MAEA, MAF, MAF1, MAFA, MAFB, MAFF, MAFG, MAFG-AS1, MAFK, MAGED1, MAGED2, MAGEE1, MAGEF1, MAGEH1, MAGEL2, MAGI1, MAGI2, MAGI2-AS3,
MAGI3, MAGIX, MAGOH, MAGOHB, MAGT1, MAIP1, MAK, MAK16, MAL, MAL2, MALAT1, MALL, MALSU1, MALT1, MAMDC2, MAML1, MAML2, MAML3, MAMLD1, MAMSTR, MAN1A1, MAN1A2, MAN1B1, MAN1C1, MAN2A1,
MAN2A2, MAN2B1, MAN2B2, MAN2C1, MANBA, MANBAL, MANEA, MANEAL, MANF, MANSC1, MAOA, MAOB, MAP10, MAP1A, MAP1B, MAP1LC3B, MAP1LC3C, MAP1S, MAP2, MAP2K1, MAP2K2, MAP2K3, MAP2K4, MAP2K5, MAP2K6,
MAP2K7, MAP3K1, MAP3K10, MAP3K11, MAP3K12, MAP3K13, MAP3K14, MAP3K15, MAP3K21, MAP3K3, MAP3K4, MAP3K5, MAP3K6, MAP3K7, MAP3K8, MAP3K9, MAP4, MAP4K1, MAP4K2, MAP4K3, MAP4K4, MAP4K5, MAP6, MAP6D1, MAP7,
MAP7D1, MAP7D2, MAP9, MAPDA, MAPK1, MAPK11, MAPK12, MAPK13, MAPK14, MAPK15, MAPK1IP1L, MAPK3, MAPK4, MAPK6, MAPK7, MAPK8IP1, MAPK8IP2, MAPK8IP3, MAPK9, MAPKAP1, MAPKAPK2, MAPKAPK3, MAPKAPK5, MAPKAPK5-AS1, MAPKBP1,
MAPRE1, MAPRE2, MAPRE3, MAPT, MARCHF1, MARCHF10, MARCHF11, MARCHF2, MARCHF3, MARCHF4, MARCHF5, MARCHF6, MARCHF7, MARCHF8, MARCHF9, MARCKS, MARCKSL1, MARF1, MARK1, MARK2, MARK2P9, MARK3, MARK4, MARS1, MARS2,
MARVELD1, MARVELD2, MARVELD3, MASP1, MASP2, MAST1, MAST2, MAST3, MAST4, MASTL, MAT1A, MAT2A, MATCAP1, MATCAP2, MATK, MATN2, MATN3, MATN4, MATR3, MAU2, MAVS, MAX, MAZ, MB21D2, MBD1,
MBD2, MBD3, MBD4, MBD5, MBD6, MBIP, MBLAC1, MBLAC2, MBNL1, MBNL2, MBNL3, MBOAT1, MBOAT2, MBOAT7, MBP, MBTD1, MBTPS1, MBTPS2, MC1R, MC5R, MCAM, MCAT, MCC, MCCC1, MCCC2,
MCEE, MCF2L, MCF2L-AS1, MCF2L2, MCFD2, MCHR1, MCHR2, MCIDAS, MCM10, MCM2, MCM3, MCM3AP, MCM3AP-AS1, MCM4, MCM5, MCM6, MCM7, MCM8, MCMBP, MCMDC2, MCOLN1, MCOLN2, MCOLN3, MCPH1, MCRIP1,
MCRIP2, MCRS1, MCTP1, MCTS1, MCTS2, MCU, MCUB, MCUR1, MDC1, MDFI, MDFIC, MDGA1, MDGA2, MDH1, MDH1B, MDH2, MDK, MDM2, MDM4, MDN1, MDP1, ME1, ME2, ME3, MEA1,
MEAF6, MECOM, MECP2, MECR, MED1, MED10, MED11, MED12, MED12L, MED13, MED13L, MED14, MED15, MED16, MED17, MED18, MED19, MED20, MED21, MED22, MED23, MED24, MED25, MED26, MED27,
MED28, MED29, MED30, MED31, MED4, MED6, MED7, MED8, MED9, MEDAG, MEF2A, MEF2B, MEF2D, MEG8, MEGF10, MEGF11, MEGF6, MEGF8, MEGF9, MEI1, MEIG1, MEIOB, MEIOC, MEIS1, MEIS2,
MEIS3, MEIS3P1, MELK, MELTF, MELTF-AS1, MEMO1, MEN1, MEOX2, MEPCE, MERTK, MESD, MESP1, MESP2, MEST, MESTIT1, MET, METAP1, METAP1D, METAP2, METRN, METRNL, METTL1, METTL13, METTL14, METTL15,
METTL16, METTL17, METTL18, METTL21A, METTL22, METTL23, METTL24, METTL25, METTL25B, METTL26, METTL2A, METTL2B, METTL3, METTL4, METTL5, METTL6, METTL8, METTL9, MEX3A, MEX3B, MEX3C, MEX3D, MFAP1, MFAP2, MFAP3,
MFAP3L, MFGE8, MFHAS1, MFN1, MFN2, MFNG, MFSD1, MFSD11, MFSD12, MFSD2A, MFSD2B, MFSD6, MFSD6L, MFSD8, MGA, MGARP, MGAT1, MGAT2, MGAT3, MGAT4A, MGAT4B, MGAT5B, MGC15885, MGC16275, MGC2889,
MGC45800, MGC72080, MGLL, MGME1, MGMT, MGRN1, MGST1, MGST2, MGST3, MIA2, MIA3, MIAT, MIB1, MIB2, MICAL1, MICAL2, MICAL3, MICALL1, MICALL2, MICOS10, MICOS10-NBL1, MICOS13, MICU1, MICU2, MICU3,
MID2, MIDEAS, MIDN, MIEF1, MIEF2, MIEN1, MIER1, MIER2, MIER3, MIF, MIF4GD, MIGA1, MIGA2, MIIP, MIMS1, MIMS2, MINAR1, MINDY1, MINDY2, MINDY3, MINDY4, MINK1, MINPP1, MIOS, MIPEP,
MIPOL1, MIR1-1HG, MIR100HG, MIR106A, MIR10A, MIR1181, MIR1204, MIR1224, MIR1225, MIR1226, MIR124-1, MIR124-2, MIR124-3, MIR1247, MIR1253, MIR1258, MIR125B1, MIR125B2, MIR1260A, MIR1260B, MIR127, MIR1281, MIR1282, MIR129-2, MIR1292,
MIR130A, MIR130B, MIR132, MIR1324, MIR135B, MIR136, MIR137, MIR141, MIR1468, MIR1469, MIR146B, MIR1470, MIR1471, MIR148A, MIR152, MIR153-1, MIR1538, MIR1539, MIR155HG, MIR17, MIR17HG, MIR184, MIR18A, MIR18B, MIR1908,
MIR191, MIR1914, MIR1915, MIR1915HG, MIR193A, MIR193B, MIR196A1, MIR196B, MIR19A, MIR200C, MIR203A, MIR203B, MIR208A, MIR210, MIR210HG, MIR2110, MIR212, MIR22, MIR2276, MIR22HG, MIR2682, MIR2861, MIR301B, MIR302A, MIR302B,
MIR302C, MIR302D, MIR3124, MIR3131, MIR3134, MIR3142, MIR3143, MIR3150A, MIR3150B, MIR3153, MIR3167, MIR3175, MIR3178, MIR3180-4, MIR3180-5, MIR3184, MIR3185, MIR3188, MIR3189, MIR3190, MIR3191, MIR3193, MIR3197, MIR3199-1, MIR3199-2,
MIR31HG, MIR320A, MIR330, MIR345, MIR34B, MIR34C, MIR3610, MIR3613, MIR3615, MIR3621, MIR3622A, MIR3622B, MIR3648-1, MIR3649, MIR3650, MIR3651, MIR3652, MIR3655, MIR3656, MIR365A, MIR3661, MIR3663, MIR3665, MIR367, MIR3678,
MIR3684, MIR3687-1, MIR375, MIR378D2, MIR3912, MIR3913-1, MIR3913-2, MIR3917, MIR3928, MIR3936HG, MIR3939, MIR3944, MIR3960, MIR423, MIR424, MIR425, MIR4258, MIR4277, MIR4281, MIR4285, MIR4289, MIR432, MIR4322, MIR4323, MIR4426,
MIR4434, MIR4442, MIR4449, MIR4453, MIR4453HG, MIR4461, MIR4466, MIR4469, MIR4470, MIR4472-2, MIR4479, MIR4482, MIR4488, MIR4489, MIR4492, MIR4497, MIR449C, MIR4500HG, MIR4505, MIR4513, MIR4515, MIR4519, MIR4520-1, MIR4520-2, MIR4521,
MIR4522, MIR4523, MIR4526, MIR4530, MIR4536-1, MIR4634, MIR4638, MIR4645, MIR4646, MIR4647, MIR4651, MIR4658, MIR4664, MIR4665, MIR4672, MIR4674, MIR4678, MIR4683, MIR4687, MIR4692, MIR4707, MIR4708, MIR4710, MIR4715, MIR4716,
MIR4726, MIR4727, MIR4733, MIR4738, MIR4739, MIR4740, MIR4741, MIR4754, MIR4757, MIR4761, MIR4781, MIR4783, MIR4784, MIR4785, MIR4787, MIR4792, MIR4795, MIR484, MIR503, MIR564, MIR570, MIR574, MIR600, MIR611, MIR618,
MIR632, MIR636, MIR639, MIR647, MIR658, MIR659, MIR661, MIR663A, MIR663B, MIR670, MIR7-3, MIR7-3HG, MIR718, MIR760, MIR762, MIR770, MIR9-1, MIR9-2, MIR9-2HG, MIR9-3, MIR92B, MIR933, MIR935, MIRLET7I, MIS12,
MIS18A, MIS18BP1, MISO1, MITD1, MITF, MIX23, MIXL1, MKI67, MKKS, MKLN1, MKNK1, MKNK2, MKRN1, MKRN2, MKS1, MKX, MLEC, MLF1, MLF2, MLH1, MLH3, MLKL, MLLT1, MLLT10, MLLT10P1,
MLLT11, MLLT3, MLLT6, MLN, MLNR, MLPH, MLST8, MLX, MLXIP, MLXIPL, MLYCD, MMAA, MMAB, MMACHC, MMADHC, MMD, MMD2, MME, MMGT1, MMP11, MMP14, MMP15, MMP16, MMP17, MMP19,
MMP2, MMP23B, MMP24, MMP25, MMP28, MMP9, MMRN2, MMS19, MMS22L, MMUT, MN1, MNAT1, MND1, MNS1, MNT, MNX1, MOAP1, MOB1A, MOB1B, MOB2, MOB3A, MOB3B, MOB3C, MOB4, MOCOS,
MOCS1, MOCS2, MOCS3, MOGAT1, MOGAT3, MOGS, MOK, MON1A, MON1B, MON2, MORC2, MORC3, MORC4, MORF4L1, MORF4L2, MORN1, MORN2, MORN4, MORN5, MOSMO, MOSPD1, MOSPD2, MOSPD3, MOV10, MOXD1,
MPC1, MPC2, MPDU1, MPG, MPHOSPH10, MPHOSPH6, MPHOSPH8, MPI, MPLKIP, MPND, MPO, MPP1, MPP2, MPP3, MPPE1, MPPED1, MPPED2, MPRIP, MPST, MPV17, MPV17L, MPV17L2, MPZL1, MPZL2, MPZL3,
MRAP2, MRAS, MRC2, MRE11, MREG, MRFAP1, MRFAP1L1, MRGBP, MRGPRF, MRGPRG, MRGPRG-AS1, MRGPRX1, MRI1, MRM1, MRM2, MRM3, MRNIP, MROH6, MROH8, MRPL1, MRPL10, MRPL11, MRPL12, MRPL13, MRPL14,
MRPL15, MRPL16, MRPL17, MRPL18, MRPL19, MRPL2, MRPL20, MRPL21, MRPL22, MRPL23, MRPL24, MRPL27, MRPL28, MRPL3, MRPL30, MRPL32, MRPL33, MRPL34, MRPL35, MRPL36, MRPL37, MRPL38, MRPL39, MRPL4, MRPL40,
MRPL41, MRPL42, MRPL43, MRPL44, MRPL45, MRPL45P2, MRPL46, MRPL47, MRPL48, MRPL49, MRPL50, MRPL51, MRPL52, MRPL53, MRPL54, MRPL55, MRPL57, MRPL58, MRPL9, MRPS10, MRPS11, MRPS12, MRPS14, MRPS15, MRPS16,
MRPS17, MRPS18A, MRPS18C, MRPS2, MRPS21, MRPS22, MRPS23, MRPS24, MRPS25, MRPS26, MRPS27, MRPS28, MRPS30, MRPS31, MRPS33, MRPS34, MRPS35, MRPS5, MRPS6, MRPS7, MRPS9, MRRF, MRS2, MRTFA, MRTFB,
MRTO4, MSANTD2, MSANTD3, MSANTD4, MSC, MSH2, MSH3, MSH6, MSI1, MSI2, MSL1, MSL2, MSL3, MSL3B, MSMO1, MSN, MSRA, MSRB1, MSRB2, MSRB3, MST1, MST1P2, MST1R, MSTO1, MSTO2P,
MSX1, MSX2, MSX2P1, MT1A, MT1DP, MT1E, MT1F, MT1G, MT1H, MT1IP, MT1JP, MT1L, MT1M, MT1X, MT2A, MT3, MTA1, MTA2, MTA3, MTAP, MTARC1, MTARC2, MTBP, MTCH1, MTCH2,
MTCP1, MTDH, MTERF1, MTERF2, MTERF3, MTERF4, MTF1, MTF2, MTFMT, MTFP1, MTFR1, MTFR1L, MTFR2, MTG1, MTG2, MTHFD1, MTHFD1L, MTHFD2, MTHFD2L, MTHFR, MTHFS, MTHFSD, MTIF2, MTIF3, MTM1,
MTMR1, MTMR10, MTMR11, MTMR12, MTMR14, MTMR2, MTMR3, MTMR4, MTMR6, MTMR7, MTMR8, MTMR9, MTMR9LP, MTNAP1, MTNR1A, MTNR1B, MTO1, MTOR, MTPAP, MTPN, MTR, MTRES1, MTRF1, MTRF1L, MTRFR,
MTRNR2L1, MTRR, MTSS1, MTSS2, MTTP, MTURN, MTUS1, MTX1, MTX2, MTX3, MUC1, MUC17, MUCL3, MUL1, MUM1, MUS81, MUTYH, MVB12A, MVB12B, MVD, MVK, MX1, MXD1, MXD3, MXD4,
MXI1, MXRA5, MXRA7, MYADM, MYB, MYBBP1A, MYBL1, MYBL2, MYBPC2, MYC, MYCBP, MYCBP2, MYCBPAP, MYCL, MYCN, MYCNOS, MYD88, MYDGF, MYEF2, MYF6, MYG1, MYH10, MYH11, MYH14, MYH7,
MYH7B, MYH9, MYL12A, MYL12B, MYL6, MYL6B, MYL9, MYLIP, MYLK, MYLK-AS1, MYNN, MYO10, MYO15B, MYO18A, MYO19, MYO1B, MYO1C, MYO1D, MYO1E, MYO3A, MYO5A, MYO5B, MYO5C, MYO6, MYO7A,
MYO9A, MYO9B, MYOCD, MYOD1, MYOF, MYPOP, MYRF, MYRIP, MYSM1, MYZAP, MZF1, MZT1, MZT2A, MZT2B, N4BP1, N4BP2, N4BP2L1, N4BP2L2, N4BP3, NAA10, NAA15, NAA16, NAA20, NAA25, NAA30,
NAA35, NAA38, NAA40, NAA50, NAA60, NAA80, NAAA, NAALAD2, NAB1, NAB2, NABP1, NABP2, NACA, NACAD, NACC1, NACC2, NADK, NADK2, NADSYN1, NAE1, NAF1, NAGA, NAGK, NAGLU, NAGPA,
NAGS, NAIF1, NALCN, NALF1, NALF2, NAMPT, NANOS1, NANP, NANS, NAP1L1, NAP1L2, NAP1L3, NAP1L4, NAP1L5, NAP1L6P, NAPA, NAPB, NAPEPLD, NAPG, NAPRT, NARF, NARS1, NARS2, NASP, NAT10,
NAT14, NAT16, NAT9, NATD1, NAV1, NAXD, NAXE, NBAS, NBEA, NBEAL1, NBEAL2, NBL1, NBN, NBPF1, NBPF15, NBPF3, NBR1, NBR2, NCALD, NCAM1, NCAM2, NCAN, NCAPD2, NCAPD3, NCAPG,
NCAPG2, NCAPH, NCAPH2, NCBP1, NCBP2, NCBP3, NCCRP1, NCDN, NCEH1, NCF4, NCK1, NCK2, NCKAP1, NCKAP5L, NCKIPSD, NCLN, NCMAP, NCOA2, NCOA3, NCOA4, NCOA5, NCOA6, NCOA7, NCOR1, NCOR2,
NCR3LG1, NCS1, NCSTN, NDC1, NDC80, NDE1, NDEL1, NDFIP1, NDFIP2, NDN, NDNF, NDOR1, NDP, NDRG1, NDRG2, NDRG3, NDRG4, NDST2, NDST3, NDUFA1, NDUFA10, NDUFA11, NDUFA12, NDUFA13, NDUFA2,
NDUFA3, NDUFA5, NDUFA6, NDUFA7, NDUFA8, NDUFA9, NDUFAB1, NDUFAF1, NDUFAF2, NDUFAF3, NDUFAF4, NDUFAF5, NDUFAF6, NDUFAF7, NDUFAF8, NDUFB1, NDUFB10, NDUFB11, NDUFB2, NDUFB3, NDUFB4, NDUFB5, NDUFB6, NDUFB7, NDUFB8,
NDUFB9, NDUFC1, NDUFC2, NDUFC2-KCTD14, NDUFS1, NDUFS2, NDUFS3, NDUFS4, NDUFS5, NDUFS6, NDUFS7, NDUFS8, NDUFV1, NDUFV2, NDUFV3, NEAT1, NEBL, NECAB1, NECAB2, NECAB3, NECAP1, NECAP2, NECTIN1, NECTIN2, NECTIN3,
NECTIN3-AS1, NEDD1, NEDD4, NEDD4L, NEDD8, NEDD8-MDP1, NEFH, NEFL, NEFM, NEGR1, NEIL1, NEIL2, NEIL3, NEK1, NEK10, NEK11, NEK2, NEK3, NEK4, NEK5, NEK6, NEK7, NEK8, NEK9, NELFA,
NELFB, NELFCD, NELL1, NEMF, NENF, NEO1, NES, NET1, NETO1, NETO2, NEU1, NEU3, NEURL1, NEURL1B, NEURL2, NEURL3, NEURL4, NEUROD1, NEUROD2, NEUROG1, NEUROG2, NEUROG3, NEXMIF, NEXN, NF1,
NF2, NFASC, NFAT5, NFATC1, NFATC2, NFATC2IP, NFATC3, NFATC4, NFE2, NFE2L1, NFE2L2, NFE2L3, NFIA, NFIC, NFIL3, NFIX, NFKB1, NFKB2, NFKBIA, NFKBIB, NFKBID, NFKBIE, NFKBIL1, NFKBIZ, NFRKB,
NFS1, NFU1, NFX1, NFXL1, NFYA, NFYB, NFYC, NGDN, NGF, NGFR, NGLY1, NGRN, NHEJ1, NHLRC1, NHLRC2, NHLRC3, NHP2, NHS, NHSL1, NHSL1-AS1, NHSL2, NHSL3, NIBAN1, NICN1, NICOL1,
NID1, NID2, NIF3L1, NIFK, NIM1K, NIN, NINJ1, NINL, NIP7, NIPA1, NIPA2, NIPAL1, NIPAL2, NIPAL3, NIPAL4, NIPBL, NIPSNAP1, NIPSNAP2, NIPSNAP3A, NIPSNAP3B, NISCH, NIT1, NIT2, NKAIN1, NKAIN2,
NKAIN3, NKAIN4, NKAP, NKAPD1, NKAPP1, NKD1, NKD2, NKIRAS1, NKIRAS2, NKRF, NKTR, NKX1-2, NKX2-1, NKX2-2, NKX2-3, NKX2-4, NKX2-5, NKX2-6, NKX2-8, NKX3-1, NKX3-2, NKX6-1, NKX6-2, NKX6-3, NLE1

Link: http://www.ncbi.nlm.nih.gov/gene/9682
